GO term: zeaxanthin biosynthetic process
Species: Homo sapiens
Database: Gene Ontology annotations
Description: The chemical reactions and pathways resulting in the formation of zeaxanthin.
Identifier: GO:1901827
Synonyms: zeaxanthin anabolism; zeaxanthin biosynthesis; zeaxanthin formation; zeaxanthin synthesis
Parent terms: is a xanthophyll biosynthetic process
Aspect: biological process
Evidence codes: IBA biological aspect of ancestor; IDA direct assay

Genes annotated directly (1):
- RPE65 (retinoid isomerohydrolase RPE65): involved in, IDA PMID:28874556; IBA
